Falcarindiol
Homo sapiens, DSigDB

Evidence: Therapeutic Target Database

Inhibitor (5):
DRD1 HTR7 OPRD1 OPRK1 OPRM1
